Organism: Homo sapiens
Source: Enrichr library Rummagene transcription factors
Set type: gene sets mined from supplementary tables of open-access papers
Resource: https://rummagene.com/

Genes (190):
ABHD3 ABT1 ACRBP ACTB ACVR1B ADPGK AGO2 ALAD ALDH2 ALDH3A2 AMPD2 AMT ANKRD13A ANKRD17 ANKRD49 AP3S1 APBB3 APOBR ARF3 ARHGAP10 ARHGAP4 ARRB2 ARRDC4 ATP1A1 ATP9B
BAZ2A BCAT2 BLOC1S3 BRD3 BRI3 BUB1 CALR3 CAMK2G CCDC127 CCDC86 CCNL1 CDC25B CDIN1 CDK5RAP2 CDK5RAP3 CDKAL1 CEBPB CEP78 CFDP1 CKLF CMTR1 CORO1C CRTAP CST3 CSTF2
CTBP2 CTBS CYP51A1 CYREN DAAM1 DAPK1 DCLRE1A DDX42 DFFA DGKZ DLAT DTWD2 DUSP6 ELMOD2 EVC EXOC7 EXT2 FBXL5 FBXO36 FHOD1 FNDC3B FRMD6 FTH1 FTSJ3 FUBP1
GART GATAD2A GCN1 GDPD3 GEM GGA2 GNS GORASP1 GPR135 GRSF1 GRWD1 HCFC1 HDAC11 HEBP1 HNRNPDL HSP90AB1 HSP90AB3P HSPA2 HYAL2 IMPA2 INPPL1 INSIG1 ITM2B ITPR3 KCNAB2
KDM8 KHDRBS3 KIAA0319L KIAA0930 KIAA1328 KLHL20 KSR1 L3HYPDH LARP6 LGALS3 LOXL2 LRRC56 MACROH2A1 MAN2C1 MAP3K3 MIB1 MICAL1 MLLT6 MNAT1 MRPL16 MTCH1 MTHFD1 MTMR7 MYH9 MYLIP
NANP NDE1 NDUFAF7 NFRKB NIP7 NKTR NOB1 NOL10 NPHP1 OCLN ODF2 OSBPL8 OXA1L P4HA2 P4HB PCBP2 PCLAF PDRG1 PEX26 PEX6 PIGL PIM2 PKD1 PLOD1 POMGNT2
PPIL2 PPM1F PRKACB PRMT3 PSAP PTCD1 PURG R3HCC1L RAB11B RAB24 RAB27A RAB30 RAD9A RASSF1 RAVER2 RBBP6 RBKS RBPMS RCBTB2 RECQL5 RIOK1 RNASEH2A RNF25 RPN2 RPP38
RPS20 RRS1 RSAD1 RTN1 SAFB2 SASH1 SCPEP1 SDAD1 SDC1 SF3B1 SFXN5 SLC35F6 SPIDR TMEM260 YJU2B

Gene set: PMC3573729-nl3042917 Si 005.xlsx-OWY Overlap With ANOVA-ORKIN E2F1 E2F1
Study: PMC3573729
